Organism: Mus musculus
Source: miEAA, GO Annotations indirect mature

microRNAs (7):
mmu-miR-21a-5p, mmu-miR-340-5p, mmu-miR-34a-5p, mmu-miR-425-5p, mmu-miR-5104, mmu-miR-590-5p, mmu-miR-9-5p

microRNA set: positive regulation of neurotrophin TRK receptor signaling pathway (GO:0051388)
